# CDKN1A

Organism: Homo sapiens
Source: miEAA, NPInter precursor

microRNAs (12):
hsa-mir-6838, hsa-mir-1260b, hsa-mir-98, hsa-mir-148b, hsa-mir-107, hsa-mir-148a, hsa-mir-29c, hsa-mir-122, hsa-mir-181d, hsa-mir-24-1, hsa-mir-196a-2, hsa-mir-32
